# response to testosterone

Organism: Canis lupus familiaris
Source: Gene Ontology annotations
Aspect: biological process
Evidence codes: IEA electronic annotation

Any process that results in a change in state or activity of a cell or an organism (in terms of movement, secretion, enzyme production, gene expression, etc.) as a result of a testosterone stimulus.

Genes annotated directly (2):
- NKX3-1 (NK3 homeobox 1): involved in, IEA
- AR (androgen receptor): involved in, IEA

Identifier: GO:0033574
Synonyms: response to testosterone stimulus
Parent terms: is a response to lipid; is a response to ketone
